Cell type: Regenerative epithelial cell, Colon
Species: Mus musculus
Database: CellMarker 2.0
Papers: Long-Term Culture Captures Injury-Repair Cycles of Colonic Stem Cells. Cell 2019 (PMID 31708126)
Tissue: Colon
Condition: normal

Marker genes (5):
- Anxa1 (annexin A1): experiment (PMID 31708126)
- Anxa8 (annexin A8): experiment (PMID 31708126)
- Ly6a (lymphocyte antigen 6 family member A): experiment (PMID 31708126)
- Ly6g (lymphocyte antigen 6 family member G): experiment (PMID 31708126)
- Tacstd2 (tumor-associated calcium signal transducer 2): experiment (PMID 31708126)
